GPI anchor metabolic process
Homo sapiens, Gene Ontology annotations

The chemical reactions and pathways involving glycosylphosphatidylinositol anchors, molecular mechanisms for attaching membrane proteins to the lipid bilayer of cell membranes. Structurally they consist of a molecule of phosphatidylinositol to which is linked, via the C-6 hydroxyl of the inositol, a carbohydrate chain. This chain is in turn linked to the protein through an ethanolamine phosphate group, the amino group of which is in amide linkage with the C-terminal carboxyl of the protein chain, the phosphate group being esterified to the C-6 hydroxyl of the terminal mannose of the core carbohydrate chain.

Identifier: GO:0006505
Synonyms: glycosylphosphatidylinositol metabolic process; glycosylphosphatidylinositol metabolism; GPI anchor metabolism
Parent terms: is a glycerophospholipid metabolic process; is a glycolipid metabolic process
Child terms with annotated genes: GPI anchor biosynthetic process (31)
Aspect: biological process
Evidence codes: IC inferred by curator; IEA electronic annotation

Genes annotated directly (1):
- PIGW (phosphatidylinositol glycan anchor biosynthesis class W): involved in, IC PMID:24367057; IEA

Further genes annotated to more specific terms (30):
CWH43, PIGM, GPAA1, PIGF, MPPE1, PIGH, PGAP3, PIGG, DPM2, ARV1, PIGS, PGAP4, SLC30A5, PIGT, PIGL, PIGB, PIGY, PIGC, PIGA, PIGO, PIGK, PIGQ, PIGU, PIGX, PGAP2,
PIGV, PIGP, PIGN, PIGZ, DPM1
